Organism: Caenorhabditis elegans
Source: Alliance of Genome Resources disease annotations
Evidence codes: IEA electronic annotation

Associated genes (11):
- gst-10 (Glutathione S-transferase P 10;glutathione transferase): implicated via orthology, IEA based on GSTM1 (Hsa)
- hrpk-1 (Heterogeneous nuclear ribonucleoprotein K homolog): marker via orthology, IEA based on Hnrnpk (Rno)
- xpd-1 (General transcription and DNA repair factor IIH helicase subunit XPD): marker via orthology, IEA based on Ercc2 (Rno)
- gpx-5 (Glutathione peroxidase): marker via orthology, IEA based on GPX3 (Hsa)
- xpb-1 (General transcription and DNA repair factor IIH helicase/translocase subunit XPB): marker via orthology, IEA based on Ercc3 (Rno)
- cert-1 (Ceramide transfer protein): marker via orthology, IEA based on Cert1 (Rno)
- gpx-4 (Glutathione peroxidase): marker via orthology, IEA based on GPX3 (Hsa)
- pdi-3 (Protein disulfide-isomerase): marker via orthology, IEA based on Pdia3 (Rno)
- gst-23 (Glutathione S-transferase): implicated via orthology, IEA based on GSTM1 (Hsa)
- gpx-3 (Glutathione peroxidase 3): marker via orthology, IEA based on GPX3 (Hsa)
- obr-1 (Oxysterol-binding protein): marker via orthology, IEA based on Osbp (Rno)

Disease: asphyxia neonatorum
A respiratory system disease that is characterized by deprivation of oxygen to a newborn infant that lasts long enough during the birth process to cause physical harm, usually to the brain.
Identifier: DOID:11088
Synonyms: asphyxia in liveborn infant; birth asphyxia; Perinatal Asphyxia; postnatal asphyxia
Parent terms: is a respiratory system disease; is a Asphyxia; is a Infant, Newborn, Diseases
